Organism: Xenopus laevis
Source: Alliance of Genome Resources disease annotations
Evidence codes: IEA electronic annotation

Associated genes (2):
- ndst1.S (N-deacetylase/N-sulfotransferase (heparan glucosaminyl) 1 S homeolog): implicated via orthology, IEA based on NDST1 (Hsa)
- ndst1.L (N-deacetylase/N-sulfotransferase (heparan glucosaminyl) 1 L homeolog): implicated via orthology, IEA based on NDST1 (Hsa)

Disease: autosomal recessive intellectual developmental disorder 46
An autosomal recessive intellectual developmental disorder that has material basis in homozygous mutation in the NDST1 gene on chromosome 5q33.
Identifier: DOID:0081210
Synonyms: intellectual disability, autosomal recessive 46; mental retardation, autosomal recessive 46; MRT46; NDST1-RELATED CONDITION
Parent terms: is a autosomal recessive intellectual developmental disorder
